ULK2 (unc-51 like autophagy activating kinase 2)
Homo sapiens, KEA3, ARCHS4.coexp library

Content: genes co-expressed with the kinase across public RNA-seq samples

Co-expressed genes (300):
AAK1 ABAT ABHD1 ABI2 ACBD7 ACSL6 ADAMTSL3 ADCY1 ADCY2 ADGRB3 ADGRL3 AGO3 AKAP6 AKT3 ANK2 ANKRD36 ANKS1B AP3B2 AP4S1 APBA1 APBB1 APC2 APLP1 ARHGAP21 ARHGEF4
ARHGEF9 ARNT2 ASPA ATCAY ATP1A4 ATP1B2 ATP8A2 ATP9A B3GAT1 BASP1 BEX2 BRSK1 BRSK2 BSN CA5A CABYR CACNA1A CACNB3 CACNB4 CADM2 CALM1 CAMK1D CATSPERG CCDC122 CCDC184
CCDC30 CCDC88A CCNB3P1 CDK5R1 CDKL5 CELF3 CELF4 CELF5 CERS1 CHL1 CLASP2 CLCN4 CLIP3 CPEB3 CPT1C CREG2 CRMP1 CSMD3 CSRNP3 CTNNA2 CTNND2 DCLK1 DCLK2 DENND2A DIRAS2
DISP2 DLG2 DLGAP1 DNAJC6 DOC2A DOC2B DOCK3 DPYSL5 DRAXIN ELAVL2 ELAVL3 ELAVL4 ELMOD1 EPHA10 ERC2 ETFBKMT FAM131A FAM131B FAM153CP FAM221A FAM227A FAXC FBXL20 FEZ1 FRMD4A
FRRS1L FUT9 FXYD6 FZD3 GABBR1 GABRB3 GABRG3 GALNT16 GAP43 GNAL GNAO1 GNG3 GPM6A GPR137C GRIK2 GRM5 GTF2IP1 GTF2IRD2 HCAR1 HECW1 HERC2P5 HERC2P8 HOOK3 HSPA4L INA
INTU JPH4 KALRN KCNA2 KCNA4 KCNB1 KCNQ2 KCNV1 KCTD19 KIAA0408 KIDINS220 KIF1A KIF1B KIF21B KIF3A KIF3C KIF5A KIF5C KIF6 KIR3DX1 KPNA5 LONRF2 LRRC49 LRRC4B LRRC7
LSAMP MAEL MAGI2 MAP1B MAP2 MAP6 MAPK10 MAPK8IP1 MAPK8IP2 MAPT MCF2L MCF2L2 MGAT4C MICU3 MORN3 MRPS17P1 MTURN MYCBPAP MYT1L NALCN NAPB NBEA NCAM1 NDRG4 NFASC
NMNAT2 NOS1 NOVA1 NPFFR1 NRXN2 NRXN3 NSG2 NTRK3 OLFM1 OPCML OPHN1 OPRD1 PAK3 PALM PBX1 PCDH9 PCDHA4 PCDHGA6 PGBD5 PGM2L1 PKD1L2 PLA2G4C PNMA2 PNMA8A PPFIA2
PPP2R2B PRRT2 PSD2 PSD3 PTPRD RAB3C RAB6B RALGPS1 RBFOX1 RBFOX3 REEP2 RGMA RILPL1 RIMS1 RIMS2 RNF157 RNFT2 RPS6KA5 RTN1 RUFY2 RUFY3 RUNDC3A RYR3 SBF2 SBK1
SCAI SCAMP5 SCD5 SCN2A SCN2B SCN3B SEPTIN3 SFXN5 SGIP1 SH3GL3 SHC3 SLC12A5 SLC22A17 SLC4A8 SLC7A14 SLC9A4 SLITRK5 SNAP91 SOBP SPINK9 SPIRE2 SRCIN1 SRGAP3 STMN2 STMN4
STOX2 STXBP1 SULT4A1 SV2A SVOP SYP SYT11 SYT5 TAGLN3 TCF23 TLCD2 TLCD3B TMEM130 TMEM178B TMEM266 TMEM59L TMOD2 TRIM2 TRIM72 TRMT9B TSLIG3C TTC3 TTLL7 TUBA1A TUBB2B
TUBB4A TYRO3 UCHL1 UNC80 USHBP1 USP32P1 WDR17 WTIP XKR4 ZBTB8A ZBTB8B ZNF382 ZNF385C ZNF445 ZNF506 ZNF554 ZNF556 ZNF665 ZNF667 ZNF713 ZNF716 ZNF785 ZNF793 ZNF8 ZSCAN18
